# TM6SF2

Organism: Homo sapiens
Source: miEAA, miRTarBase mature

microRNAs (23):
hsa-miR-4654, hsa-miR-4769-5p, hsa-miR-3689a-3p, hsa-miR-1273h-5p, hsa-miR-4648, hsa-miR-2277-3p, hsa-miR-6799-5p, hsa-miR-3689b-3p, hsa-miR-2467-5p, hsa-miR-6785-5p, hsa-miR-6081, hsa-miR-6779-5p, hsa-miR-134-3p, hsa-miR-6778-5p, hsa-miR-6883-5p, hsa-miR-542-3p, hsa-miR-3689c, hsa-miR-7106-5p, hsa-miR-6780a-5p, hsa-miR-4728-5p, hsa-miR-30b-3p, hsa-miR-1233-5p, hsa-miR-149-3p
